Disease: Staphylococcal Skin Infections
Species: Homo sapiens
Database: DisGeNET, all sources
UMLS: C0038166
Class: Disease or Syndrome

Score below 0.1, mostly text-mined (9):
AGER, CSF2, DSG1, IL6, IL17A, LCT, MYD88, PAEP, SLC9A6
